receptor internalization
Canis lupus familiaris, Gene Ontology annotations

A receptor-mediated endocytosis process that results in the movement of receptors from the plasma membrane to the inside of the cell. The process begins when cell surface receptors are monoubiquitinated following ligand-induced activation. Receptors are subsequently taken up into endocytic vesicles from where they are either targeted to the lysosome or vacuole for degradation or recycled back to the plasma membrane.

Identifier: GO:0031623
Parent terms: is a receptor-mediated endocytosis
Child terms with annotated genes: G protein-coupled receptor internalization (5); insulin receptor internalization (2); neurotransmitter receptor internalization (9)
Aspect: biological process
Evidence codes: IBA biological aspect of ancestor; IEA electronic annotation; ISS sequence or structural similarity

Genes annotated directly (3):
- ACKR3 (atypical chemokine receptor 3): involved in, ISS; IEA
- CAV1 (caveolin 1): involved in, ISS; IEA
- TFRC (transferrin receptor): involved in, IEA; ISS

Genes annotated directly: involved in, IBA; IEA (6):
HGS, NEDD4, NEDD4L, QTRT1, RAMP1, RAMP2

Genes annotated directly: involved in, IEA (23):
SNCA, MX2, LDLRAP1, ARRB2, RAMP3, AP2M1, RALA, MX1, CD9, ITCH, ITGB1, CXCL8, RAB5A, SYK, CLTC, DNM3, RAB31, CD36, RALB, GRK3, DNM1, FCER1G, GRK2

Further genes annotated to more specific terms (13):
- CACNG2 (calcium voltage-gated channel auxiliary subunit gamma 2)
- AP2B1 (adaptor related protein complex 2 subunit beta 1)
- SAG (S-antigen visual arrestin)
- CACNG4 (calcium voltage-gated channel auxiliary subunit gamma 4)
- LMBRD1 (LMBR1 domain containing 1)
- CACNG5 (calcium voltage-gated channel auxiliary subunit gamma 5)
- AP3M1 (adaptor related protein complex 3 subunit mu 1)
- CACNG7 (calcium voltage-gated channel auxiliary subunit gamma 7)
- ARR3 (arrestin 3)
- CACNG8 (calcium voltage-gated channel auxiliary subunit gamma 8)
- ARRB1 (arrestin beta 1)
- DRD3 (dopamine receptor D3)
- CACNG3 (calcium voltage-gated channel auxiliary subunit gamma 3)
